AP4S1
Homo sapiens, miEAA, NPInter mature

microRNAs (25):
hsa-miR-1913 hsa-miR-324-3p hsa-miR-376a-3p hsa-miR-3182 hsa-miR-4282 hsa-miR-556-3p hsa-miR-197-3p hsa-miR-199a-3p hsa-miR-591 hsa-miR-767-3p hsa-miR-376b-3p hsa-miR-889-3p hsa-miR-18a-3p hsa-miR-3180-3p hsa-miR-3148 hsa-miR-938 hsa-miR-1278 hsa-miR-1206 hsa-miR-15b-5p hsa-miR-298 hsa-miR-346 hsa-miR-374a-3p hsa-miR-412-3p hsa-miR-590-3p hsa-miR-623
